MP_SKELETAL_MUSCLE_HYPERTROPHY
Mus musculus, MSigDB 2026.2.Mm, Mammalian Phenotype Ontology

increase in the bulk size of the skeletal muscle due to cell enlargement

Exact source: MP:0009461

Members (9):
2310065F04Rik, Dmd, Mstn, Pabpn1, Selenon, Sgcg, Tcf15, Trdn, Trim55
